# Anion exchange

Organism: Homo sapiens
Source: Human Protein Atlas

Genes (13):
- SLC22A11 (solute carrier family 22 member 11)
- SLC26A1 (solute carrier family 26 member 1)
- SLC26A11 (solute carrier family 26 member 11)
- SLC26A6 (solute carrier family 26 member 6)
- SLC26A7 (solute carrier family 26 member 7)
- SLC26A8 (solute carrier family 26 member 8)
- SLC4A1 (solute carrier family 4 member 1 (Diego blood group))
- SLC4A11 (solute carrier family 4 member 11)
- SLC4A2 (solute carrier family 4 member 2)
- SLC4A3 (solute carrier family 4 member 3)
- SLC4A5 (solute carrier family 4 member 5)
- SLC4A8 (solute carrier family 4 member 8)
- SLC4A9 (solute carrier family 4 member 9)
